microRNA set: FTSJ3
Species: Homo sapiens
Database: miEAA, NPInter mature

microRNAs (15):
hsa-miR-149-3p, hsa-miR-151a-3p, hsa-miR-15b-5p, hsa-miR-16-1-3p, hsa-miR-195-3p, hsa-miR-199a-3p, hsa-miR-199b-3p, hsa-miR-217-5p, hsa-miR-29b-1-5p, hsa-miR-367-3p, hsa-miR-424-5p, hsa-miR-497-3p, hsa-miR-532-3p, hsa-miR-663b, hsa-miR-92a-2-5p
